Organism: Homo sapiens
Source: DGIdb

Targets (16):
- PIK3CB (phosphatidylinositol-4,5-bisphosphate 3-kinase catalytic subunit beta): inhibitor; ChEMBL, MyCancerGenome, TTD
- PIK3C2B (phosphatidylinositol-4-phosphate 3-kinase catalytic subunit type 2 beta): inhibitor; MyCancerGenome
- PIK3CG (phosphatidylinositol-4,5-bisphosphate 3-kinase catalytic subunit gamma): inhibitor; MyCancerGenome
- PIK3R5 (phosphoinositide-3-kinase regulatory subunit 5): inhibitor; MyCancerGenome
- PIK3R4 (phosphoinositide-3-kinase regulatory subunit 4): inhibitor; MyCancerGenome
- PIK3R6 (phosphoinositide-3-kinase regulatory subunit 6): inhibitor; MyCancerGenome
- PIK3R3 (phosphoinositide-3-kinase regulatory subunit 3): inhibitor; MyCancerGenome
- PTEN (phosphatase and tensin homolog): inhibitor; JAX-CKB, MyCancerGenomeClinicalTrial, OncoKB
- PIK3CD (phosphatidylinositol-4,5-bisphosphate 3-kinase catalytic subunit delta): inhibitor; MyCancerGenome
- BRAF (B-Raf proto-oncogene, serine/threonine kinase): JAX-CKB
- PIK3C3 (phosphatidylinositol 3-kinase catalytic subunit type 3): inhibitor; MyCancerGenome
- PIK3R2 (phosphoinositide-3-kinase regulatory subunit 2): inhibitor; MyCancerGenome
- PIK3C2G (phosphatidylinositol-4-phosphate 3-kinase catalytic subunit type 2 gamma): inhibitor; MyCancerGenome
- PIK3R1 (phosphoinositide-3-kinase regulatory subunit 1): inhibitor; MyCancerGenome
- PIK3CA (phosphatidylinositol-4,5-bisphosphate 3-kinase catalytic subunit alpha): inhibitor; MyCancerGenome
- PIK3C2A (phosphatidylinositol-4-phosphate 3-kinase catalytic subunit type 2 alpha): inhibitor; MyCancerGenome

Compound: GSK-2636771
